Organism: Homo sapiens
Source: ChEA3 tissue library, lymphatic
Content: genes co-expressed with the factor in samples of this tissue

Co-expressed genes (300):
GABRD, SULT4A1, SSC4D, UPP2, PCSK9, MAPT, SPTBN4, RAP1GAP, CYP19A1, PRAMEF4, PAX2, CH507-152C13.3, FCN2, SLC8A2, SLC26A3, CRYAA, ALG1L1P, BPIFA2, CRMP1, UROC1, KRT87P, ACTL6B, SYT13, BCO1, RP13-638C3.6,
RP11-666O2.4, SLC22A31, RP11-551G24.3, DNAJB3P, MTND5P8, RP1-4G17.5, CBLL2, SYT8, PPP2R2C, C18orf63, CCER2, TFAP2B, AC092568.1, REXO1L6P, ATOH1, RP11-447H19.2, VN1R69P, FAM166AP2, YPEL5P3, RP11-272P10.3, AC136352.2, KCNMB3P1, CUL4AP1, AKIRIN1P1, RP11-321E2.7,
C2orf69P3, LUZP4, CTC-575C13.4, GRXCR1, UNCX, SOD2P1, SAGE2P, AL356806.3, DYNLL1P1, RP11-321E2.9, AL357140.1, UBE2V1P11, SOX1, IGFBPL1, NEUROD4, CRIPTOP2, OR4C13, MTND1P35, RP11-321E2.8, AC004022.8, RP3-481A17.1, ADAM24P, AK4P6, RP11-311D14.1, ZNF859P,
VTI1BP4, HMGB1P46, SALL3, OR4D9, PSAPL1, SGO1P1, MTCO3P43, MTCO1P21, XPOTP1, DUX4L32, EZH2P1, RP1-203P18.1, USH2A, OR7C1, SHISAL2B, AC104131.1, OSBPL9P2, RP11-568G20.2, KCTD9P3, CDK5R2, RP11-713C19.2, RP5-837M10.1, BARHL1, AP000361.2, RP1-136J15.5,
RAX, CEACAMP11, KRT18P20, SHC1P1, GAPDHP24, PAICSP4, POU4F2, RP11-25J3.2, RPL18AP15, RP11-552O4.2, KCNJ18, POU1F1, KCND2, IRX2, RP11-560B16.5, CICP9, NALF2, CLK2P1, RP11-249L21.4, SEZ6L, ZNF479, PRDX1P1, SLC31A1P1, RP11-234A1.1, SYT12,
CELF3, FAM90A17, RAC1P4, PTTG3P, CTC-441N14.4, ZNF536, RPS3AP39, SNRPD2P1, AC009948.7, SPMAP2, SKA2P1, BCRP7, MTND3P22, RP4-792G4.3, RP11-656G20.1, PKIB, RP11-65E22.2, RP6-159A1.2, HEPACAM2, HNRNPH1P3, ELOA3BP, THAP12P1, SLC47A2, FDPSP2, RP11-20I20.1,
RBFOX1, ADAM11, TMEM253, AC016734.2, RAB26, ZMAT4, RP1-81D8.4, LRTM2, RP11-301G23.1, SLITRK1, GHRH, BRAFP1, SPATA46, PCDH8, SINHCAFP2, RP11-697H10.1, MSI1, PCNPP5, NACA2, TTLL8, RP11-160C18.2, POLR3DP1, AC005477.1, RP13-492C18.2, RP11-211A18.2,
ASIC4, RP4-614C10.1, ISL1, CHCHD2P6, SSX9P, YWHAEP5, PANX3, ESRRG, NOTUM, EIF4BP2, TPI1P1, USH1G, INSM1, TMEM25, TCP10L3, PCDHB18P, ZIM2, CD164L2, CEACAMP10, AQP10, NHLH1, RPS3AP34, SLC13A1, RP1-99E18.2, CHST9,
HNRNPCP6, HMGB1P11, CYP2D8P, RP1-179P9.3, KLHL10, CYCSP48, KRT36, HSPB9, ELAVL3, CNPY1, BEST2, RCOR2, CRHR2, PSG6, PBOV1, AHCYP4, SEMA3E, YWHAZP4, RP11-240E2.2, RP11-404F10.6, TAC3, RP11-529F4.1, ALLC, DPP10, SPHAR,
RP11-475E11.9, AC234582.1, LMOD2, LDHAL6FP, RP11-101E3.5, MC2R, MSH4, MTATP6P26, RPS2P48, GRM8, ATF4P3, SPDYE7P, PCLO, ATRNL1, SHC3, DLX4, CFAP61, PDIA2, CLCNKA, HMGN2P3, PHB1P5, FGF21, YBX1P1, CCDC187, AC000095.9,
ELAVL4, SRRM3, CKMT1B, NANOGP1, RPL7P11, ZNF676, ATP2B3, FEM1A, RP11-79L9.2, KCNH6, PTPRQ, NRXN1, DBF4P1, AC021106.1, RGS8, CNTNAP5, NPM1P35, POU5F1P4, HNRNPA1P15, PSG9, DPY19L2P1, TMEM240, CHEK2P2, ENHO, RP11-302F12.1,
RP11-369K16.1, C12orf56, RRM2P3, YWHAZP2, SULT2A1, AC104057.1, STK32A, KCNQ2, RP11-886H22.1, SERINC4, TMEM215, SYT7, SPATA2P1, RASD2, ZPR1P1, UNC93A, RP11-488L18.1, RPH3A, HTR1F, AGPAT2, COL22A1, GLDN, ACAN, DPPA4, RP11-360O19.5

Transcription factor: LHX3 (LIM homeobox 3)
